Pathway: Steroidogenesis
Species: Homo sapiens
Database: SMPDB, Enrichment Map gene sets
Identifier: SMP0000130

Genes (11):
- CYP11B2 (cytochrome P450 family 11 subfamily B member 2)
- CYP11B1 (cytochrome P450 family 11 subfamily B member 1)
- HSD11B1 (hydroxysteroid 11-beta dehydrogenase 1)
- HSD3B1 (hydroxy-delta-5-steroid dehydrogenase, 3 beta- and steroid delta-isomerase 1)
- CYP21A2 (cytochrome P450 family 21 subfamily A member 2)
- AKR1C4 (aldo-keto reductase family 1 member C4)
- CYP17A1 (cytochrome P450 family 17 subfamily A member 1)
- HSD11B2 (hydroxysteroid 11-beta dehydrogenase 2)
- CYP11A1 (cytochrome P450 family 11 subfamily A member 1)
- AKR1D1 (aldo-keto reductase family 1 member D1)
- HSD3B2 (hydroxy-delta-5-steroid dehydrogenase, 3 beta- and steroid delta-isomerase 2)
